# pseudopodium (GO:0031143)

Organism: Mus musculus
Source: miEAA, GO Annotations indirect mature

microRNAs (30):
- mmu-miR-10a-5p
- mmu-miR-10b-5p
- mmu-miR-136-5p
- mmu-miR-155-5p
- mmu-miR-15a-5p
- mmu-miR-17-5p
- mmu-miR-190a-5p
- mmu-miR-290a-5p
- mmu-miR-292a-5p
- mmu-miR-297a-5p
- mmu-miR-297b-3p
- mmu-miR-3082-5p
- mmu-miR-329-3p
- mmu-miR-339-5p
- mmu-miR-340-5p
- mmu-miR-362-3p
- mmu-miR-378a-3p
- mmu-miR-466a-3p
- mmu-miR-466d-3p
- mmu-miR-466e-3p
- mmu-miR-466n-3p
- mmu-miR-466q
- mmu-miR-467f
- mmu-miR-467g
- mmu-miR-5135
- mmu-miR-665-3p
- mmu-miR-669m-3p
- mmu-miR-706
- mmu-miR-7b-5p
- mmu-miR-9-5p
